CSF1-CSF1R complex
Homo sapiens, Gene Ontology annotations

A protein complex consisting of a macrophage colony-stimulating factor (CSF1, also called M-CSF) dimer bound to a dimerized receptor (CSF1R, also called FMS). Receptor dimerization requires the presence of the ligand.

Identifier: GO:1990682
Synonyms: CSF1:C-FMS complex; M-CSF:FMS complex; macrophage colony-stimulating factor:receptor complex
Parent terms: is a protein-containing complex
Aspect: cellular component
Evidence codes: IBA biological aspect of ancestor; IDA direct assay; IEA electronic annotation; ISS sequence or structural similarity

Genes annotated directly (2):
- CSF1R (colony stimulating factor 1 receptor): part of, IDA PMID:22153499; IBA; IEA; ISS PMID:19017797
- CSF1 (colony stimulating factor 1): part of, IDA PMID:22153499; IEA; ISS PMID:19017797
